microRNA set: Tmem255a
Species: Mus musculus
Database: miEAA, miRTarBase mature

microRNAs (4):
mmu-miR-208a-5p, mmu-miR-693-3p, mmu-miR-297a-5p, mmu-miR-335-3p
